Transcription factor: FOXP1 (forkhead box P1)
Species: Homo sapiens
Database: ChEA3 tissue library, other lower GI
Content: genes co-expressed with the factor in samples of this tissue

Co-expressed genes (300):
CLIP1, EDN1, TNFSF10, IRX3, ANKRD55, TSPAN15, C2CD4B, SLPI, C4BPA, ADGRF1, PNPT1, EXPH5, KRT7, FILIP1, ANKRD12, SH2D4A, PLAAT3, SNX29, ARHGEF38, PCDH17, CDA, MAP7, GAST, RAD54L2, ARHGEF28,
FBXL20, CXCL14, GPAA1P2, DDX52, SH2D3A, INHBB, WHAMM, LRRFIP1, DEPP1, ZCCHC2, TSPAN1, ERC2, HNF1B, MARVELD2, STAU2, FXYD3, SLC35E1, TAOK3, SLC60A1, ZNFX1, MAST4, TMC5, ARID5B, PPP1R9A, RPS6KA6,
BACE2, MUC20, PROSER2, PRRG3, PHACTR2, MT1M, ATG9B, EFNA1, RPSAP51, TMPRSS4, ACKR1, MT2A, TMPRSS13, RPL17P22, EXOSC6, DUSP23, MAFF, ANKRD20A1, AC004019.10, CASZ1, MEMO1, CHD7, ABCC3, CNKSR3, TARM1,
CYS1, SLAMF6, CBFA2T2, NCMAP, RETREG1, ZNF101, RP11-1223D19.1, ZNF26, INSC, RNF39, VPS41, ZMYND8, TATDN2P2, YIPF4, S100A1, F2RL3, SCRG1, PTPN14, DEFB1, SLC35E3, ANKLE2, AC073065.3, TMEM92, PLA2G2C, NUPR1,
MT1G, KLF6, GPAA1P1, CD200, LIMS4, C6orf141, SGSM1, ZNF383, LRRTM2, CD28, E2F3P2, CLCF1, TOR1AIP2, ANKRD36B, HRK, POLN, RGS6, PLEKHM1, LARP1B, GOSR1, STC1, KCNJ14, RPS6KA5, IRX5, PHYHIPL,
CAPN8, HINFP, ADAMTSL3, SMARCC1, APOL1, TMEM140, ICOSLG, ZNF329, C17orf75, LIMS3, RP11-44M6.3, GPRC5C, TUBA4A, C15orf62, PEX26, TCN1, HEBP2, AC025335.1, MT1H, HRH1, CLEC4E, ZNF302, SLC16A3, RPS6KA2, AC019109.1,
KCNG4, IER3, LA16C-431H6.6, PSD4, ZBTB25, VASH2, ZPR1, GIGYF2, MROH7, C19orf33, KCNB1, HSPA4L, ATOH8, PHLPP1, GBP2, CTBP2, ZNF8, CCL16, USP8, DHRS3, PUM1, SGK3, SWAP70, B4GALNT3, CTRC,
PEDS1, ZNF844, KIF12, MINDY2, CICP27, OR7D2, CLDN4, PPFIBP2, SRGAP1, SLC30A2, GGT3P, OPA3, BOD1L1, FOXB1, TES, GGTLC3, TTC39A, RASEF, SYTL3, SHTN1, IRGQ, PRRC2C, ZNF234, LIMK2, FXYD2,
GABPB2, SFN, C6orf163, AAK1, MTO1, BNIPL, NEDD4, METTL21A, MAGIX, NIPAL3, ICA1, RP11-383F6.1, ANKRD18A, MPV17L, FAM177A1, AKAP9, RSPH3, ARHGEF35, SDC4, FAM149A, SLC26A8, RHD, CFAP97D1, ZNF791, KCNJ5,
TMEM156, ORMDL2, MOBP, SLC7A14, HABP2, BCL7A, RP11-566K19.12, G0S2, LRCH3, MYO6, RP11-680E19.1, PPP3CA, UPF2, UQCRHL, RBM22P2, ZBTB43, ZNF774, GCNT2, RP11-346I3.2, SYAP1, ST18, ANKRD36C, MT1E, PAEP, NBPF9,
PER2, RP4-701O16.5, SRD5A3, METTL2B, BDP1, CMTM7, NPLOC4, CACNG8, HOGA1, BBS5, CACNA1A, S100P, AC069542.1, NETO2, KLK11, PLCB4, NOL9, ANKRD22, GBP1P1, RP4-569D19.5, TUT7, MIGA1, C11orf52, ZBTB8B, PAX8,
DPP9, FHDC1, UPB1, CDCP1, RP11-1348G14.1, ZNF556, VPS53, AMIGO2, FABP3, MAP4K4, LRRC8E, CIBAR1P2, OPRD1, SPRED3, CYP51A1P3, RP11-358L22.2, CTC-479C5.12, DHTKD1, C5AR2, CLDN3, RP11-10O17.1, PERM1, PLEKHM1P1, PARD6B, AVIL
